microRNA set: GGCCCGG
Species: Homo sapiens
Database: miEAA, miRBase Seed family mature

microRNAs (2):
hsa-miR-1538 hsa-miR-4745-3p
